SFPQ (Homo sapiens): relations recorded in MSigDB transcription factor motif sets

SFPQ has its expression controlled by LEF1; TFDP1; YY1; ZIC2.